# GCCUGUG

Organism: Homo sapiens
Source: miEAA, miRBase Seed family mature

microRNAs (1):
hsa-miR-6811-3p
